# ZEB1 (zinc finger E-box binding homeobox 1) (part 4 of 6)

Organism: Homo sapiens
Source: GTRD 20.06
Method: at least one ChIP-seq meta-cluster of the factor in the promoter, -1000 to +100 bp from the transcription start site

Bound genes, continued:
PEAK1 PARP3 NPPC MIR5186 FAS ENSG00000232298 PREX1 IZUMO1 DXO ENSG00000245281 CIMAP3 ENSG00000249755 CDK2 SMC4 IDH3A CAMK2G HSD17B7 LINC01203 LINC01210 TMEM256 PLCB2 PAK3 CAMKK2 RPL30 KBTBD4
LINC01366 MTRES1 ZNF664 FTCDNL1 SOX13 DYNC1LI1 CRTC3-AS1 ENSG00000215154 CHD4 HAND1 AHNAK2 KLHDC10 ENSG00000228750 CCL5 LRRC75B SLC48A1 ZNF423 GMEB2 SLC3A2 NCK1 TREH AC068025.1 LOC105369558 ATP6V1H EID1
ALB SHTN1 GGACT FBN1 LRRC24 HTATIP2 CENPN PARN CCDC30 ALG10B GFER H3-3B BAHD1 DCAF1 KCNG3 VRK3 KDM2A GPI ZC3H8 DHX35 RNA5SP334 MIR6090 PCCA TRMT13 ENSG00000227959
ENSG00000227803 KIF4B YTHDC1 SIAE AP001267.4 ENSG00000254552 THSD7B AL137796.1 AC094104.1 FANCM TSPAN10 JUP OR5M4P ENSG00000278966 ARSB ZNF702P PIERCE1 AC015849.2 NUP88 ANKRD60 ZNF850-DT ENSG00000258101 TXNDC12 CACNB3 AL360012.1
AP2A2 NTAN1 PLEKHG7 MYOM2 LOC100420385 CD72 FLT1 SLC45A4 SNN SMURF1 CNR2 ITGA6 RAD50 RNU7-141P UBE2Q2P1 PGK1 MIR5588 MAGOH RGS10 DDX42 EBF1 MXD4 MRRF CAPS2 TMEM181
FAM90A1 ETNK1-DT SIRT1 RNF13 LTV1 SKA1 NSG2 MEAK7 REXO2 STARD5 RNU6-1209P B4GALT3 SLC39A3 LAMTOR5 HEATR4 SLC30A6 TMEM126A WFS1 MEX3A BDH1 LINC00113 ABHD5 RGS6 RCN2 AC011498.1
TRAF2 IFT38 MYB PHAF1 TSKU-AS1 BMP8A AC026803.1 SENP7 ZNF106 AC004882.2 TRIM14 LOC101928796 ENSG00000253445 TGFB1I1 GTPBP2 BEGAIN SMARCD1 KGD4 RN7SL107P STAU1 POLR2C KREMEN1 PCNX1 CCDC57 KRT10-AS1
TBX10 CPED1 VN1R108P THAP5 ENSG00000254363 SLC27A3 NMT1 NBEAP2 ALG1L1P AC008056.1 NBPF3 NFYA ENSG00000249050 ENSG00000226659 RNF167 AC004817.3 MARCHF6-DT DNAJC27-AS1 KLK12 ARL11 LINC02870 RNF7 Z82214.1 KDM6B IQSEC1
STAM-DT TYW2 BANK1 THEM6 AC073263.2 AC015795.1 TPRG1 DDX39B MTA2 ADAMTSL2 POLR3A LINC03227 FUBP3 EMC10 MIR5191 FSTL5 ENSG00000229666 GALE ENSG00000265262 WDR38 TMEM41A ENSG00000253677 FZD5 MARF1 ABCA6
PYCR1 GUCY1A2 RAC3 CAMSAP2 ARL4C DSG2 AP001893.1 RPL26P8 NKX3-1 CTRB1 POU5F1P3 OCIAD1 SPATS2 ACTL6A CAPN1-AS1 GLCE PCDHGC3 CNGB1 COL17A1 NUP58 UGDH-AS1 GPN3 MT-CO2 APELA CTSS
ZNF205 CDCA7 ATG12 PDCD6 GALNT7-DT OPA1 MRFAP1L1 SEPTIN7P12 AP000842.1 LINC01767 AGBL5 PATL1-DT SNRPC LAMB1 MIR7845 MARCHF6 CDKN1A FIS1 PSMC3IP AP3M2 ENSG00000259450 ILKAP GIPR BTD CSAD
ZFP64 TMEM140 TCN2 MXRA7 FAAP24 LOC101928087 CCDC43 CHD8 LOC124904542 SUN2 AHCYL1 TMEM223 TM4SF1-AS1 SLC25A24 ENSG00000236107 SMPD2 WDR5B BAP1 CBLN3 PTN ARHGAP12 CXCR5 ENSG00000269138 DLGAP4 ENSG00000255234
RPS26 PCK2 SDHAP3 DDX39B-AS1 PSME3 ARHGAP10 MFSD6L S100A3 NDP ENSG00000251437 NDUFB6 C8orf48 AJUBA IDE ENSG00000236617 ENSG00000237301 SH3BGRL2 C4orf46 ZNF343 SSH1 RPS12P10 Metazoa_SRP TSPAN5 LINC01779 ENSG00000245526
C21orf91 FGFR1 U2SURP ZNF606-AS1 AC121338.2 ARPP19 KLHDC4 AC010883.1 ENSG00000280186 KIFC3 PRMT2IP RNF145 CAMK2A FAM162A KDM4B AC092325.1 CHMP5 ELOVL5 PPCDC ZXDC E2F3-IT1 ENSG00000226441 PRR5L ZNF530 ENSG00000268133
RN7SKP241 NINJ2 PANK3 TGFA NAV2-AS3 MIR137HG NDUFS4 RAN LINC01252 ENSG00000223398 CCDC69 AC090826.2 TENT5C-DT CLEC3B PRKAR1A ASNS IGF2R SPSB3 FBXL5 ENSG00000182621 LINC01342 UCHL1 AC245041.2 LOC101927344 LOC124906380
AKIRIN2 AZI2 CCDC90B ENSG00000256237 VIRMA EMP3 ENSG00000231728 POLR3GL C11orf65 TAF6L CWC25 RNVU1-2A ENSG00000223624 NAF1 MIR3195 NSUN5 TPM3 PIF1 RN7SKP16 SLC4A11 ERVMER34-1 LOC124904695 AF067845.1 EVI5L RNA5SP215
MIEN1 SOX2 KMT2B AC010654.1 MCUB SPRYD7 AP002478.2 HECTD3 RPN2 BET1L LOC100422325 NBR2 CFAP144 ERI2 KIAA1614-AS1 NECTIN1 SUSD2 EXD1 PRSS27 PALS1 POLG MT-TK NLRP7 LINC01778 AL356859.1
RAB2B SACK1B CCDC54 HES1 RTN4RL2 VEZF1 ENSG00000230240 LINC00973 COMMD10 PPP5C FAM86B1 ORAI3 IRF7 RPL36 PHETA1 GABBR2 COMT ACO2 C5orf34 PRMT5-DT AC139530.1 AC084082.1 AK4 RHOBTB2 INPP5A
RAPGEFL1 ENSG00000226954 HIC1 ENSG00000279243 RFX1 APC2 CKLF-CMTM1 APOLTP ENSG00000213216 ENSG00000223478 AC005324.5 LINC00989 AHNAK PMS1 ZNF574 ZFR PDIA3 NIT2 POLDIP2 MARK3 LINC00856 SIDT2 POLD4 ENSG00000271509 ENSG00000236200
RETREG1 COX17 MTPAP MCM4 ENSG00000145391 AC004771.4 FHL2 APP-DT USP10 ENSG00000273796 RHBDD1 SLC25A29 CIDEB LRRC25 ADAD2-AS1 ENSG00000245750 SNHG11 ANAPC2 DOP1B FAM76A YAP1 CALM1 PARP4 RRN3 BTNL8
CEP83 PNPO ENSG00000280151 SLC75A1 MILR1 PXDC1 MAP2K3 ZNF200 NPM1 ENSG00000260549 KCNS3 LOC105376713 BCL2L10 LOC105375635 ZBTB37 EI24 SMARCAL1 AC009154.1 THBS3-AS1 PFDN5 ENSG00000255166 ABCC5-AS1 ENSG00000188185 TM7SF3 PALD1
AC083843.2 PAEP PLEKHA7 LOC101928782 AL450468.2 RN7SL180P MS4A1 IL12A-AS1 ARFIP1 URGCP-MRPS24 ENSG00000249773 NOS1AP ACAT1 AC068985.1 MDGA1 CEL DAZAP2 RNU6-474P LZTS2 FCRLB ENSG00000236430 AL590440.1 AC008115.1 ENSG00000280571 OR7E14P
TRIM36 AC010997.3 UAP1L1 LYSET ENSG00000100101 RPL37A-DT CORO2B ZNF570 AL358473.1 MAP4K4 AC092067.1 AC100791.2 ENSG00000257953 ENSG00000228112 GTPBP4 NMB SMPD4 COL24A1 ITGA11 MMAB KRT7 RRP1B ING4 MYO5A INSYN2B
PCSK1N UBE2O PRKACB NIFK-AS1 OR8G7P AC078883.2 PLD3 ENSG00000213872 GABRA3 PSME1 ALKBH2 ERN2 AC010425.1 SKAP1 SDHC ENSG00000233396 ENSG00000240050 SPATA7 CFAP91 CTSE DSCC1 WDR19 SUPT6H ENSG00000274798 ZNF236
ENSG00000259164 CFAP251 ENSG00000272086 AC005785.1 INTS5 PLCD3 ACSL6 KLRC2 HCG27 LYPD6 HDAC4 CCDC66 CDKN1B SLC38A4 ENSG00000261242 LTA4H FBLN1 IL1RAP ORC6 PRDX6 TMEM190 RMDN2 TEX30 LRRC51 NRG2
KTN1-AS1 ARL2BP MIR4799 TTF1 VAMP8 LAMA1 LINC01518 ARRDC1 RRAGD INSIG1 MPV17 ENSG00000253771 LIPT2 FBXL17 ENSG00000228265 PAX8 DBNDD2 HJV CYP2W1 LIME1 SLC4A3 AC053503.5 EMSY CCDC28A-AS1 MRPL1
SLC38A11 NFIB CNIH1 ABCC4 AL356421.2 AL359182.1 PTPRR ENSG00000230865 NUP205 ENSG00000230783 ADSL DVL2 SNHG7 CRYGS ZNF329 AGPS ALDH4A1 LINC01386 RAPGEF3 TCN1 LCN10 NFRKB ENSG00000258225 SHLD3 ENSG00000244649
RNU6-140P COL6A4P1 LINC02944 NCKAP5L RPS15A INTS4 ENSG00000267452 LINC00620 SUCLG1 LOC124900430 OTX1 ACAT2 CPT1A PRKAR2B AC008443.4 AC135371.1 ENSG00000270604 EBNA1BP2 PWWP3A NKAPD1 HNF4A-AS1 PIP4P2 POTEF ZNF528 GALC
PCNP LARGE2 MTUS2 CCDC24 CCNT2 ENSG00000230570 ENSG00000246334 ENSG00000258425 PSMG4 CSNK2A1 TIPARP TLL2 EGFR C8A PPP1R12A CS ZNF646 PRIMPOL SLC4A2 ENSG00000269403 ADAMTS16 CNOT6L NR1H2 PKIG THOC6
LRRC9 PGAM5 NUP93 ZNF761 MTCL1 PEX5 ETS1 ZCCHC24 ENSG00000279977 NBPF26 DCDC2 RAB30-DT MTA3P1 ENSG00000232504 TFDP2 RN7SL636P SBK1 CCNJL IFIT1 ZNF273 AC008592.2 FAM86EP ENSG00000245768 PRDX5 ITGA1
LRRC32 SMIM2-AS1 DZIP1L GNG10 LOC124904890 AC091062.1 SACK1F TTC31 PLP2 BHLHE41 ARF1 LINC01816 TEN1-CDK3 STT3A MAP3K7 ASPSCR1 SMARCD3 CFI LOC124907890 IFT81 AC005393.1 PTK6 ZNF35 ENSG00000260608 TTI2
CAMK1D JMJD6 SYBU SLC37A4 SATB1 HEATR3 RNU6-758P IARS1 ENSG00000255427 TIPE1 LTBP2 NBPF15 SLC35F2 AC104758.4 ENSG00000269038 KCNE4 GCNT7 TBCCD1 HSPB1 TUBA4A ITGB2 BUB1B IDO1 RPS6KB1 SAV1
PLTP ADGRF4 QPCTL TNFRSF13B TRAF4 AC145285.6 ENSG00000227398 GMPS GDF5 ZC3HAV1 RPL21P54 PFN2 IGFN1 FLNA ENSG00000240231 RASGEF1C ZC3H12A SPATA6L ELAVL3 ARHGEF4 RLBP1 AC010542.2 THADA NCOA4 DDX11-AS1
POLB TMEM135 TMEM222 LOC105369728 TMEM184C LINC02265 ERAL1 PHC1 SPMIP5 ENSG00000260443 AC010761.5 SLC2A4RG GEMIN7 C1orf53 HPN ENSG00000272400 HLA-V KCTD5 HMGXB4 SFTPC OR51Q1 HIGD2B SORL1-AS1 PRR16 PDZK1IP1
ANKRD2 LTBR ENSG00000268889 MRE11 AC019131.1 ACADS BUD23 ENSG00000133961 ISOC1 DELE1 SHC4 AC112721.2 ENSG00000224086 NEURL4 C2CD2 ENSG00000268510 IGSF8 FAM193B MCOLN1 ZDHHC8 CORO2A ENSG00000243705 BTN3A2 AC015912.1 AL354919.2
GNAI2 PARP6 MIR6795 GABRB3 RBM23 KDM7A ACADM MIR548AL GK5 AC067750.1 CA11 ARHGAP44-AS1 ATMIN APLP2 LITAF UBE2L5 CCDC28B TPD52 ENSG00000270504 CPD RTTN LINC01012 ANGPTL4 LMO1 VWA7
AC009495.3 RPAP1 STAT4 EPSTI1 ITCH NEURL3 ARPC5 STXBP5-AS1 RPS17P3 C12orf43 PRPF18 AC005625.1 ADH5P2 COPZ1 ING2 ENSG00000238279 YPEL5 NPIPB2 ACAD9 FAM120AOS ENSG00000264920 LINC02018 AC122710.2 HECTD1 ITGA4
NLK ZMYM4-AS1 CSRP2 ENSG00000283411 N4BP2L2 PELO SLC25A1 ENSG00000230777 GHRH AL121917.2 WDR36 ODF2 ENSG00000224311 RAB4A MMP1 ZNF143 TRAF6 IARS2 TMBIM4 CCNB1 CNOT4 IL10RB CRELD1 OTUD5 GADD45B
AP003064.2 AMT H3C8 COL26A1 ENSG00000224157 LOC124906712 NEB YWHAB ZNF385B ELN-AS1 ZMAT3 SLC4A8 LINC00222 VPS35 RGL2 SCPEP1 AC108693.2 RMDN1 PNMA8B PYCR3 ERBB4 SRA1 USP36 HHLA2 SCRN3
AC084346.1 CXCL1 KCTD12 ENSG00000227141 ENSG00000267280 DAZAP1 HEMK1 CASD1 AC011472.3 PMS2 SLX9 SLC24A3 PIGO ELMO2 MCOLN3 ENSG00000226273 ENSG00000244301 MASP1 GLUL LINC03021 KLHL4 SECISBP2 DNAJC18 FOXO3 NEIL2
ARHGEF12 LOC105369147 HDHD5-AS1 MRPS15 TET1 MIR5696 KLRK1 DPP7 PGP IYD NOTCH3 EMX1 LOC105375759 CLEC2D IGFLR1 PHGDH CNBD2 PSMF1 RPUSD1 MRPL12 LINC01637 C1orf198 AL359711.2 ALCAM AC007250.1
NLRP11 HSD17B2 WDR48 AGO4 USP34 GACAT2 AC136475.3 TRAF3IP2-AS1 CANX ZBED1 NAB1 SIRPD STK3 AL157904.1 HAP1 PHF20 P2RX5 LSM6 PPP4C ENSG00000236008 AC093424.1 RNU6-40P RAD51B AC097358.2 SLC25A40
AC106873.1 NPEPPS SCFD1 ENSG00000259843 NCK1-DT MAP2 SAMD10 PPT1 SLAIN1 HPDL JARID2 DNPEP-AS1 SLC22A15 KRTAP2-3 CD164 AHCYL2 AP001160.3 ENSG00000251209 ENSG00000283138 ARHGEF17-AS1 AC006483.2 SLC43A3 NR6A1 UQCRH YIPF3
GTF2IP4 NUP43 MAP3K13 ZNF468 CISD2 ENSG00000275138 AK2 ENSG00000276185 C8orf88 PUS1 LINC01922 RNU6-680P CDCA7L ZNF473 KDM5D MRFAP1L2 AC015819.2 EME1 MAP1S PLXNB2 PCMT1 AC145207.1 RNA5SP130 ZW10 TCP1
ENSG00000253929 KIFC2 EIF3M ZCWPW1 LMBR1 TMEM167B STAT6 SF3A1 SLC30A3 ENSG00000248288 LHFPL2 WDPCP KCNH8 ZFYVE28 PSMD14 FXYD4 SKIC2 TIMM8A TRIM2 ERBB3 MINDY4 RPL7P44 TAF8 SUV39H2 MRPS10
MYBPC2 CNOT10 CAP1 SRRM4 DMAC2L ENSG00000255508 RFPL4AP1 SPINK13 REEP5 AQR ENSG00000282885 IP6K2 HECW2-AS1 RHOG ABCD4 NSMCE1-DT NRXN3 ABLIM1 SLC49A3 H2AC17 JAKMIP1 RIC3-DT RN7SL244P MRPL38 TEC
ZNF354B SIAH2 CYP1D1P SLC5A2 AC004471.1 NEIL3 BCOR MOCS2 COX16 MRPL2 MIR6772 LYPLAL1-DT ADGRA1 GSK3A ALOX5 AP000769.2 NAMPT ENSG00000218261 ADAMTS18 WDR41 ZNF433-AS1 MARCHF9 XPO4 LMO7 ENSG00000280139
FCHO1 ZNF225 NRCAM SERPINB1 MYL5 CFAP276 ENSG00000253669 RRBP1 ACBD4 PMPCB AL355376.1 LINC00896 FOXJ3 MARCHF11 AC104506.1 AC008914.1 DUSP14 XRCC5 ENSG00000266155 MRPL16 PDSS1 CSHL1 ATP7B ZCCHC14 ENSG00000269755
ENSG00000267530 AL109976.1 OCEL1 SMIM14 RPL34P35 MFN1 IL10RA ENSG00000224897 MEP1A LOC124903413 ENSG00000243016 LARP4B STYXL1 HOXB9 GCC2-AS1 FRG1 GOT1 ENSG00000244167 SUPT16H PCDH8 ENSG00000263237 PRPH NHERF2 PAM ENSG00000264834
AF121898.1 CLSTN1 HSDL1 TIMELESS ZNF740 SERBP1 ENSG00000280050 ENSG00000214106 TBC1D14 KREMEN2 DCUN1D5 NDUFB3 AHSA2P ENSG00000230185 CBX4 USB1 SUSD4 ENSG00000270344 NOL7 ATF7IP2 IK AC009107.1 PTPN13 CAB39L SUCLA2
SLC47A2 ARSL ENSG00000258655 LINC01895 AC107952.2 ENSG00000260643 COLGALT1 KIAA0753 RUNX2 SLC16A7 HOTAIRM1 ENSG00000229652 MADD MIR6892 RAB3D BRF1 REEP1 CHRM4 ENSG00000228144 KDM6A SZRD1 RPL10A STAG3 B3GNT5 RBM41
ENSG00000231471 TOMM7 CXorf58 MED12 IGHD3-10 GAD1 LIPE ANKMY2 LINC01537 RBCK1 STEAP2-AS1 SNUPN ENSG00000255663 AC113189.1 ZNF395 KPNA2 ENSG00000230910 IGLVI-70 LOC101927377 POLD2 UGT1A6 COX7B TMEM191C AP003419.3 CHURC1-FNTB
PPP1R9B NRBF2 SHMT2 MCM5 ARSG ENSG00000260057 IL17RC ENSG00000224441 TBC1D5 ENSG00000281126 CCT6B IQCC ENSG00000261575 PDE5A KCMF1 PPIE TNPO1 ENSG00000234026 ALOX15 KRTCAP2 AP000892.3 ENSG00000249669 ENSG00000230157 FAM53A PHLDB3
PCSK5 BTBD3 NUP35 HNRNPUL2 AC115618.1 PLEKHB2 GMCL1 PSMB4 RN7SL163P ENSG00000253320 TUBGCP6 DUSP8 GOSR1 ZER1 AC010319.5 ENSG00000269471 LOC105372441 NUDT22 ZMAT1 PICSAR MSH3 RN7SL513P SH3RF1 SLC12A4 S1PR5
NUDT7 NETO2 AL139099.4 ENSG00000274864 PHKG1 GPX1 RAB3IP-DT FGR NRP2 UQCRC1 BCL7C NKTR PRDM6 NXPE3 BMPER EPB41 PDIA4 ENSG00000255790 IQCE ZNF703 NIPAL1 ENSG00000253702 DENND3 ACOX3 AL451085.1
ZNF836 MAGEE1 SLC12A9-AS1 LRRC46 SEMA4B MERTK DYRK3-AS1 ZNF527 USP12 KDM4D ENSG00000279174 HSD17B6 CYP27B1 NKD2 ENSG00000252850 RPS26P21 ENSG00000272502 IKZF2 TARDBP NPPB TRMT61A PACSIN2 CILP WDR33 SLC18B1
ENSG00000251526 AL121985.1 AL161772.1 RNU6-108P ENSG00000261717 APRT AFAP1L1 GNL1 AKAP9 CMTR1 SNORA17A ENSG00000234816 WDR31 COPB1 CHPF LINC00210 LINC00706 ENSG00000262651 PDZRN3-AS1 TOR1AIP1 FGFR1OP2 NOP14 GALK1 EFHD1 OR5D15P
RNY1P11 YAP1-DT COL21A1 GALNT3 AC012368.1 ENSG00000230630 GRASLND SETDB1 AC021146.12 CT66 DAXX TP53TG5 NDRG3 GREB1L MSL3 TMX2 ENSG00000271022 SLC7A4 NGEF ARID3B PRMT1 GSTK1 SIL1 CALD1 ENSG00000267598
APOBEC3G ACSS1 MTX2 PDPK1 IRF1 TRAF7 RNU1-132P PELI1 MEPCE PITPNM1 GARIN4 LOC105370802 PRP4K EYA4 RN7SL741P NEK2-DT CRLS1 ENSG00000247735 TBC1D17 NOVA1 ZNF773 DDX39BP2 STAG3L5P MTAPP2 CASP8AP2
IGF2BP2-AS1 EIF5 RPSAP74 TMEM150C ENSG00000235743 COQ7 ASRGL1 MVP CCDC51 TEX264 CHMP6 SH2D6 KRIT1 GHET1 BLTP3A ENSG00000250576 GUCY1A1 IFIH1 ARFRP1 ENSG00000261471 RPS27AP12 ENSG00000203441 LINC01812 AC098934.4 SOCS3
POMT1 SMARCE1 LINC00163 ZNF790 KAT6A MRGPRX7P GLMN MIR6781 AF106564.1 CAPN1 BRPF3 ARPC1A MRPL50 KIF16B ENSG00000259066 RN7SL392P RNU6-567P TRIM26 COMMD7 ING2-DT RNU6-821P FIRRE ASF1A RMND1 TIMM10B
LINC02572 ALKBH1 AC040169.3 CCDC88A ENSG00000275559 C9orf72 ATL2 RPL23AP66 SNORA78 AL137009.1 DUT-AS1 POP5 PYM1 SLC22A4 RCN3 CPTP PHLDA3 ENSG00000264057 ANAPC16 TBCB DCPH1 GPALPP1 GAREM1 ARAP2-AS1 HCG20
MUC12-AS1 TRBV7-3 LIPT2-AS1 MAPK13 NHSL2 ESYT1 DUSP2 HTR1D FBXL3 ZNF276-AS1 R3HDM2-DT MIR4661 DIRC3 ZNF285 EPDR1 DDX51 DNAI4 UNC93B1 MIR3649 ENSG00000246851 MRPL34 PLAG1 ENSG00000280121 ENSG00000279901 AC007834.1
RBFA RTF1 HNF1B LINC01770 BTAF1 ZZZ3 SPATC1L TJP2 LOC101927018 ATOSA ELMOD2 DRC5 ELP3 STAG1 LOC124902888 MEF2D ENSG00000279063 ZKSCAN8 PLXNA2 ZNF280D SIRT2 LRRC37A6P MIR1225 ITIH1 PDE4D
RNU5F-1 LIMD2 TXNDC17 RIPK4 CDK11A RASL10A ENSG00000237251 CREBBP MIR200CHG TACC1 AC096536.2 MBD5 RELA AAR2 AC016738.1 KRTCAP3 EFCAB13 DTX1 XKRX AC008667.3 ALDH3B1 LDHB PRPF4 PSMA6 KRR1
BRINP3-DT GTF3C2 S100A16 ENSG00000268088 AKNAD1 MRPL3 EPHX4 PRKAG1 PPP2CA PTPRJ PNPLA6 ENSG00000259132 DHX8 PRSS2 AC090360.1 LOC107985101 AP001266.1 PMEPA1 SPCS2 AL031123.2 ENSG00000226580 NRM SYPL1P1 IL17C MIR1538
ID2-AS1 ZBTB8B ARHGAP25 BTF3 PGPEP1 MAGI2-AS3 CHUK AFG2A PCOLCE-AS1 ENSG00000213430 ARL6IP6 PPT2 SET THAP1 AL109945.1 APH1A ENSG00000188280 TEAD1 C20orf203 SIPA1 ARL4A MAF1 VIM-AS1 ENSG00000232675 AC010504.1
ZFC3H1 TBC1D2B RAB3IL1 GBP1 ITGA3 MED6 TATDN2 SSBP1 HLCS-AS1 ABCA5 ILF3 BCAT2 RAB43 SORBS3 ADRA1A DEFB136 SSPN-AS1 SYP PLAU RPS3AP23 AC010761.6 GNAT1 TBC1D10A AKT1 COL13A1
MAD1L1 RN7SL600P ENSG00000248138 ENSG00000278009 INTS6-AS1 RIOX2 PXT1 GNG3 ADAMTS6 MBOAT1 TNFRSF19 ENSG00000255864 LOC124900439 CCDC182 NAALADL2 ZNF480 VN1R87P SCD RNF41 RRAGA PRDM6-AS1 HOXA3 AL356652.1 AC105935.2 RGCC
ZC3H7B NBEA DRC10 ABCC3 LINC01730 LINC01273 AL158151.3 AL590705.1 MIR4280 ELOVL2 RNU6-993P MCTP1 DACT1 USP27X-DT PHF2 GPS2 AEBP2 MIR4715 SLC38A7 ASB15-AS1 GLI4 ZNF638 ENSG00000213904 ECE2 SCIRT
COBL FCHSD2 MIR3613 FAM131A PER2 SCGB1A1 CLN5 SPARC CARHSP1 RPS10 HOXC8 GPER1 ENSG00000214546 CD8A PKIB CACNA1G-AS1 MRPS18A PNRC2 DNAJB5-DT GRK5 AC044839.2 PRKCZ-DT STK4-DT DNAAF19 TSGA10
TBC1D25 FAM215A B4GALNT2 TNFSF8 CLCF1 METTL3 NELL2 ZNF90 CT75 AC020910.5 PABPC1L TAX1BP1-AS1 AL136304.1 XPOT GPR82 ENSG00000260156 CELSR3 EVA1A-AS BCDIN3D ENSG00000231304 TARBP1 RAP2B CLCN6 AC051649.1 ELP5
PAM16 ENSG00000267140 ENSG00000279886 TFAP4 MIR3153 DNMBP-AS1 ENSG00000269921 HFM1 SRP19 RERG KCTD18 ELOF1 PCNX2 PLCL1 DAND5 CCNB3 HSF2BP NLGN2 BCL2L12 CGRRF1 WWP1-AS1 ARRB1 NTMT1 ZNF516 GANC
LOC101929609 C1orf122 TRPM5 ENSG00000269968 USP34-DT ENSG00000257649 SKAP2 MCTP2 VASH2 IRX3 VAV3-AS1 LYRM9 BTNL12P TCF7 CPB1 RN7SL329P GEM KLC1 MAU2 ENSG00000279799 PRDM11 ENSG00000261439 AC005520.5 C8orf34 ZP1
KBTBD11 CABLES2 ENSG00000227775 DDX11 RFC1 ENSG00000177418 AC017083.1 FUT4 COL4A4 NHLRC3 CADM3 TRMT2A BCL10 CGA ARL13B PAX9 ENSG00000227038 TEX41 OR2H4P INHA TDRD7 SEPTIN4-AS1 RAMACL LINC02731 SOD2
AC242426.3 AC068888.2 AIFM3 RPL18 TBR1 ITFG2-AS1 PDGFB MRPS22 NOA1 AC084262.1 RWDD4 LOC105371335 SECISBP2L NRP1 MYOCD NPY1R ENSG00000250603 AC011731.1 WNT5A-AS1 COG7 MIR4666A CD151 NAA50 ENSG00000258311 P2RX1
NQO2 IGHMBP2 BST2 ENSG00000268400 PHF11 PHACTR2 SCN4B SAMD9 MTTP AC231533.1 AGAP2 DUSP26 TRIT1 ENSG00000271380 TXNRD2 CTBS CSNK1G2 FANK1 PSMD9 ETF1 MIR3143 RER1 GLUD1 PWWP2A CATIP
NDC80 CYTIP RPGRIP1 CACTIN-AS1 AC104417.2 LRRC75A ARHGEF2 LUM RPS27L EPB41L3 ENSG00000273654 MAP3K9 RAP1A RBM15 DCUN1D4 UBE2E2-DT PPIL1 ENSG00000249738 GPR180 ENSG00000179362 UTP20 SRSF3 RBM45 AC064807.3 DHODH
PHF7 CHD3 ADCK1 KRTAP2-4 FSTL4 LINS1 PDE4A PRORSD1P SKIL DPY19L2P3 RN7SL454P ENSG00000233797 VPS13B-DT PIK3CA ABCC12 GPSM3 ENSG00000262481 ENSG00000279441 FBXL7 TBXA2R PDE8A RPL7AP82 SLC17A3 PGAP3 CATSPERD
GTF2F2 TGM4 SYCP2 SELENOW UBE4B RNF11 RNF19B MTMR1 TMEM87B LMAN1 GALNT10 AL513327.3 RUSF1 ANAPC10 AC105935.1 CRYBB1 KBTBD2 PLEK2 CFAP99 MZT2A LCDR AP001107.2 RNF144B SIKE1 AL139288.1
EXOG ENSG00000228935 RNU6-380P TTLL12 ENSG00000261645 PSMD14-DT AC069133.1 ENSG00000231703 OR2B3 FAM86C2P KIAA2012 TYK2 TAPBP ENSG00000223799 MPIG6B CDC5L RAD1 LINC00954 NMNAT3 CHMP3 TWSG1 NDUFS6 SEC14L5 ENSG00000223546 RN7SL184P
ENSG00000235366 MIR3689F SMKR1 SLC25A25 AC135048.3 MATCAP2 XXYLT1 TMEM38A UCP1 PXK ENSG00000234690 BHMT CIAPIN1 RAB5B ENSG00000254699 NSD2 TOB1-AS1 BRMS1L NT5DC2 LOC124904153 CD27-AS1 ARGLU1 DCAKD TTLL11 USP28
RANBP3-DT SYNPO2 RAP2C-AS1 AC104662.2 ZBTB7C TTC36-AS1 ENSG00000243038 IER3 JTB SYAP1 LOXL3 DENND5A FTH1 TDRD10 MICU2 MRFAP1 ENSG00000238055 PIK3C2A DTX3 RNA5SP464 ENSG00000217805 LRSAM1 AC087623.3 AC092807.3 ARHGEF25
ENSG00000279368 ST7-OT4 COQ9 AC108002.1 ENSG00000254842 DHRS7 RAP1GDS1 DNAJB1 INMT-MINDY4 ENSG00000228393 PARL ZNF593 GCSHP5 NAPEPLD AL121612.1 ZDHHC16 AADAT ESYT2 XDH ATXN3 LOC124900375 SPG21 PRMT5 KDM2B TRIP10
SAGE1 INSIG1-DT PRKAA2 FSTL3 A3GALT2 AL365295.1 DYRK3 SERINC5 NIFKP6 LINC02009 ENSG00000196826 RGMB BRF2 RFESD MIR548AJ1 PRUNE1 TSEN2 MED28-DT PREB PCNAP4 ZNF782 SAR1A RRS1 ARLN APLN
CORO1C ATP4A LILRA2 ATF6 LMNTD2 FAM184A ZNF221 DCBLD2 BEX1 LINC01623 TOX3 ADRA2B MTCO1P21 TMEM208 LOX CAMTA1 CDKN1C MTUS1 RWDD3 PRPF8 AC006116.10 RTEL1-TNFRSF6B ABCG1 PHF5A ENSG00000235308
IMPA1 AC245014.3 ZRSR2P1 QSOX1 NXT1 ZNF684 AC025370.1 ZNF600 ENSG00000226239 ENSG00000231856 SCN5A CFB ZKSCAN5 RRM1 TEX261 TBX20 LTC4S RWDD3-DT HES7 EIF3L AC122683.1 FBP2P1 RNF123 MIR378A LRCH4
RNF220 CNDP2 DDX39A CCNP CACNA1A METTL25B TBC1D22A SLCO3A1 H1-2 AP001476.3 MED29 ENSG00000225487 OSBPL7 OPN3 LINC00491 PHF3 FCRL3 TRPC4AP DPP9 NSMCE4A FAM9B NAA60 MIR1206 KEAP1 TMEM64
ENSG00000263934 CARHSP1-DT PLEKHG2 LINC01275 CLOCK GNS PSMC3 OGFR-AS1 ACAP3 ZNF862 AC006115.1 ZCCHC2 LINC02356 DGCR8 B3GNT6 LYPD6B DNAJC5 MT1X ENSG00000237074 ENSG00000214111 LACTB KNTC1 ANKRD42-DT PCDHA11 LINC02518
RNA5SP176 LOC101926907 ENSG00000248117 ARMC8 TRPA1 TTC21A H4C8 CYLD GAS2L1 MNMIP1 STX2 ZNF37BP AC018553.2 ARIH2 ZIK1 PRIM2 GPC2 IFTAP ENSG00000242242 DNTTIP1 FLII TRIM39 CYBRD1 WDR6 CAST
CLDN6 CAP1P2 CDK6-AS1 FAM187A LNX1 NACAD LINC02863 ENSG00000216775 TLE2 LOC105371062 NIPSNAP3A MTMR2 AOPEP RPL26L1 SLC2A9-AS1 PHIP TGFBI RABL6 BCL2L14 ENSG00000259441 CNPPD1 GFM2 KAT14 ZNF623 FKTN
ENSG00000244153 PPFIA3 CUL4A CACTIN EEF1AKMT2 CCDC120 PTCHD1 NRAD1 CD22 ENSG00000253666 LOC124900206 ZNF585A CCDC85B ADAMTS9 ADSS2 ZBTB41 CLP1 SLEAR ELK1 SPMAP2 KIF13A SPATA1 BABAM1 HMGB3P22 MSMO1
RPS3 STX18-AS1 SLC35D1 ZNF320 AC073283.2 PAIP1 STAT1 LTA SNORA13 PCBP4 SGO1 RN7SK DSCAML1 AL158071.4 HPF1 BAZ1B PICART1 RAB22A FAU Z97653.1 MAP1B LDC1P RERE AL357078.1 WDFY2
LINC01806 FAM131C BTG2-DT GNPTAB TSHR SFTA3 SASH1 AC006213.4 FBLIM1 SERP1 ENSG00000271338 MIA2 ENSG00000251569 SLC25A38 CPQ LRRC49 LOC101928401 MIR4672 CCR1 ZDHHC1P1 CASKIN2 ENSG00000225979 PPP1R36 UBA1 ZNF619
MIR548H3 MLLT6 WDR20 C16orf95 AKIRIN1 GRB14 AC005225.2 SEPTIN2 JMJD1C SMARCE1P5 STAB1 C1orf216 ZNF24 MYBL1 ENSG00000280194 RBP7 EIF5A PDCD1 PPP1R10 ARHGAP11B-DT ENSG00000116957 TMEM115 FARS2 ENSG00000279504 CYP26A1
RGS11 WDR26 GPD1L KARS1 FBXW4 ATP11B ZC3H4 PVRIG ACTA2 CCT4 UBA7 R3HDM1 SLC50A1 AC012358.3 MIR3928 CDC14A ERMP1 ZFYVE1 MAFTRR USF1 CLC PYGL OXSR1 SNORD37 KLF2-DT
ENSG00000230526 BLOC1S3 AL021578.1 GPR37 DCAF7 ENSG00000256646 DMKN ELAVL4 VPS37C B3GAT2 LMTK2 LINC01411 SPHK2 CD44 CAMTA2 CATSPER1 GOSR2 PHF13 SGSM2 ENSG00000227540 BSN-DT ENO3 RANBP1 GSN FAM110C
ENSG00000124593 SLC6A15 TCTN2 ENSG00000264070 FOXRED2 SERPINB7 DLEU2 FAM3C ZNF438 CFP IKZF1 MTX1 ENSG00000226025 DPM3 ENSG00000268983 AC018653.1 PLCXD2 SMG6 P2RX5-TAX1BP3 VPS36 ALDH1A3-AS1 USP27X PPP2CB UBR4 ENSG00000272192
TAMM41 GTSF1 ZBTB10 POU6F1 ADAP1 AC022916.1 METAP1 ORC2 LINC02715 IRS2 AC073508.3 LOC122526780 ENSG00000237092 ZNF830 CLASP1 NUP160 RNU6-563P MUTYH AC011511.3 AC092687.2 UBAC2 ENSG00000168852 DNAJB13 BMP8B UBE2L3
NOX5 AC121761.2 MRPL30 RUBCNL RNU6-411P BOK LINC02213 DNAJB9 DYNLL1 NAA50P2 RN7SL774P ENSG00000278863 ETV4 TTC39C-AS1 WDR7 TTC9B ADCK2 RPL4P6 AC009509.2 NR4A2 ENSG00000258658 RPF2 LRRC71 HSD17B1 KCNS1
TMBIM1 SIRT6 TRIM27 ENSG00000268293 HLA-H JOSD1 CDC37 ARMC1 SELENOK ZNF557 DCP1A ENSG00000230021 PRDM10 ENSG00000280890 NQO2-AS1 PTPRZ1 MPLKIP HYCC2 FHIT LOC124902453 MEIG1 UBAC1 TLE5 FRAT1 KLHL24
SBNO2 SPAG8 NUP37 MED18 AL512306.3 SLFN12 RNU6-260P FAM89A AL355112.1 TSR1 MSMP PRDM15 DDX1 RSPH9 POLH CYB5D1 ITGB8-AS1 SAMD4B ENSG00000250634 ZNF569 MRC2 INTS14 HAUS6 KDM5B YJU2B
CNOT11 PPARGC1A TMEM167A ENSG00000273249 LINC00636 SPATA2 FLT3 ARHGAP22 GPAM FOXP4 NPAS2 GCH1 ENSG00000261804 FLVCR2 ENSG00000282527 LOC613206 ZNF461 RBM34 TMEM108 SYT9 ENSG00000280155 GPATCH3 AKAP14 EPS8 UBE2B
LRRD1 SLC33A2 TMEM86A ENSG00000223791 ENSG00000261437 ARRDC3 AL136531.1 ZNF213-AS1 PPOX EPN3 SIN3B DIAPH2 KPNB1 DENND4A ZSWIM3 CENPX FTSJ3 SLC7A11 AP003027.1 CPVL CCZ1P1 NCAM1-AS2 SAMD15 LHPP TIMM21
AC007493.2 LOC101929408 ENSG00000224367 CCM2L EMSY-DT GEMIN2 ADNP ZNF891 KATNAL2 ARMCX5 CPSF3 STARD13 AC022098.4 ENSG00000277108 MAPKAPK3 RELCH ENSG00000253653 ACKR3 ENSG00000237978 TXLNA FASTKD3 UBE2Z MYADM ZNF416 ZNF549
MAGI3 RNA5SP407 MIR4692 RPL21P28 IDH3B TNNT1 ENSG00000248101 DDX19A-DT RPL31P5 CDK9 IVL MSL2 PAXIP1 FLNC RELT HEXA-AS1 ITGB8 ECT2 AL691432.2 TRIM29 NME1-NME2 TAF5L CXXC5-AS1 ACE CAPZA1
TFPT ENSG00000273066 MTND2P9 MAPK9 PITX1-AS1 RNU6-374P H2BC3 DDX50 ENSG00000186184 LRP10 SAFB ASB15 IL15RA WDR83OS MIGA2 PFKFB2 SLC25A37 PPP1R9A ENSG00000224971 ZBED6 ENSG00000248587 AC098614.1 ADD3-AS1 ENSG00000167807 OGA
VEZT CHMP1B MAP4K3-DT KLHDC8B UMAD1 ACTR10 TRAPPC11 NTPCR ENSG00000278969 RPL12P6 H2AC20 PLA2R1 PSRC1 AP003071.1 CERS1 HERC1 COG1 ENSG00000223282 GAMT PYGB MAP3K9-DT RASGRF1 FAM86B3P SCNN1A C14orf39
CFAP299 ENSG00000257135 TOMM70 ENSG00000218350 AL357558.1 TAGLN3 TRIM52 MOB3C LINC00336 CRX VTN SPRY1 SLC40A1 GSDMD RNU6-611P NTRK2 TMEM132B GNAI3 MSANTD2-AS1 CSNK2A2 PCID2 CRNKL1 MEGF6 RNA5SP429 CD37
ENSG00000274430 PDE7A MIR4439 AC131235.3 UFSP2 TCAM1P TRDD2 UBE2S ENSG00000231764 AC004854.2 GPN2 LINC01353 LCN15 SORT1 RNU6-638P STXBP5L METTL21A CFAP221 LOC124900322 SLC38A2-AS1 KLHL35 METTL16 MLXIPL MCM7 ATP5F1A
SYNGAP1 ENSG00000262660 RPS15AP27 MTFR2 SNHG17 DPY19L3 AL158832.1 RN7SL724P RNF213 LINC01011 DNAH11 ENSG00000240458 MXI1 ZNF19 UBE2D1 PHKA2 ANAPC7 ENSG00000267475 C17orf75 MMP24OS CIAO2B ERBB2 TRDMT1 ENSG00000271573 AC010320.3
PHF21A SERF2 NDUFB7 LINC00852 TCF3 GADD45A RN7SL45P PCDH9 MCEE VAMP1 CENPBD1P LOC100130612 RPS17 FEN1 AC243773.1 SCYL3 NUS1 ATG4B RNA5SP241 RHBDF1 PIMREG HOXA5 PRKG1-AS1 RSPH14 HSD11B1-AS1
AC005972.1 ENSG00000176912 AL035701.1 CSGALNACT2 XYLT2 SNAP47 AKR1A1 SLC2A7 B3GALNT2 FAH ARL5A AL109811.4 ENSG00000235079 MIR3178 CARD8-AS1 BTK SRSF11 ENSG00000229167 ENSG00000273341 ENSG00000223741 ATRAID ACADL MIR648 KCNJ4 RORA-AS1
POLR2E ANKHD1 CEP57 LEO1 PNRC1-DT ORC4 AC118754.2 SGMS2 LINC01750 CDHR2 MEF2A CENPS-CORT SNORD42B NDC1 ABHD3 ENSG00000244300 ELL ZNG1A PARP14 MTATP6P26 NFE2L2 FNDC7 HCN2 LINC01291 AC010271.2
RPL23AP14 TMEM100 RAI14 CDYL2 MIB1 AFAP1-AS1 IFT70B RYK AL512488.1 NAMPT-AS1 AC073389.1 BAK1 AC011450.1 PPP3CA OGFOD2 LHX9 CCSER2 NAAA DUSP7 AGO3 MPZL2 ENSG00000279140 ENSG00000267604 SLC11A2 PIK3R5-DT
DHPS ZNF843 UCHL3 BARX1 PLXNB1 AC087190.2 ZNF331 RAB17-DT ENSG00000261595 OXTR FLNB AL596094.1 SUPV3L1 ENSG00000227671 ENSG00000257155 FUCA1 LOC124901582 PDXDC1 MTMR10 CFAP96 LOC284788 ALDH2 PTPN2 RTN4 GFOD3P
EIF4A3 SLC16A11 PIAS3 EIF3I MRS2P1 NARF NBEAL2 RBM18 ZMIZ2 FAHD2A VMA22 LINC02889 GUCY2GP ENSG00000232098 AP002812.3 BIVM RNVU1-21 TP53I3 RPS27A AL365181.1 VGLL3 S100PBP TRIM5 ARHGAP35 RPLP0P2
CDC123 TSPAN14 KIF11 ENSG00000267581 PDK1 DIMT1 EEF1E1 PTDSS2 FSCN2 ERO1B METTL2B AC093627.3 EARS2 TRIM46 TRIB2 AGO1 GSTZ1 LONP2 SLC16A10 JPX ENSG00000271474 DAW1 AL359918.2 SPTLC3 CA3
ARFGAP2 CENPU SF3B4 RAE1 ENSG00000233058 LGALS12 MIR4645 BCAR1 NCBP1 ENSG00000253434 SLC34A1 TRBJ1-4 ATP1A1 LINC01990 ENSG00000186854 MT-TR S100Z ENSG00000234928 FERRY3 ENSG00000283299 RPL37A UBL4A SMYD2 ACY1 ENSG00000266397
ENSG00000276675 BBX TNFRSF12A ARMC6 AC087627.1 DCTN2 RCBTB2 AC002480.4 UBR1 SEMA3B ENSG00000228438 STARD4 NQO1-DT TENT5B SYNE2 ASF1B WNT9A SMTNL2 RELB GDAP1 ENSG00000257839 ENSG00000279930 GIMAP1 CCDC169-SOHLH2 PFKFB3
ST3GAL2 GMPPB ENSG00000280379 UMOD BOLL DNAJC30 LCA5L MTNAP1 AL161937.1 COIL PFAS ACBD5 ST8SIA1 DDAH1 ENSG00000233203 ENSG00000232445 ENSG00000272734 ADCY6 AXL MTLN H2AX CDH11 LINC01089 OLA1 KAT2B
NAV2 LINC01629 AC009955.2 CYC1 INTS15 SLC26A2 TTC12 MRPL18 NDUFA13 ENSG00000258689 MUC20 SFXN3 ENSG00000279422 MAN1B1-DT WNK1 SLC31A1 LOC124904686 SLC12A5-AS1 PNPLA8 N4BP2L1 ZMAT4 EME2 ACSS3 MUS81 TMEM80
RNU6-22P ENSG00000249846 ENSG00000267432 RBM19 ZNF786 MRGBP TADA3 CRIPT BRMS1 AL121761.1 MICAL1 CIB2 BRSK2 SHBG AL157400.5 VARS2 IFI27L2 ENSG00000230155 ARL16 PPM1F LOC100419913 AC120036.4 RNF217-AS1 FAM3B ENSG00000226193
